# single-stranded DNA binding

Organism: Candida dubliniensis CD36
Source: Gene Ontology annotations
Aspect: molecular function
Evidence codes: IEA electronic annotation

Binding to single-stranded DNA.

Genes annotated directly: enables, IEA (12):
- MIS11 (trifunctional formate-tetrahydrofolate ligase/methenyltetrahydrofolate cyclohydrolase/methylenetetrahydrofolate dehydrogenase)
- RAD2 (ssDNA endodeoxyribonuclease)
- CD36_28600 (uncharacterized protein)
- CD36_03070 (putative peptide hydrolase)
- POL1 (DNA-directed DNA polymerase alpha catalytic subunit)
- CD36_87570 (uncharacterized protein)
- CD36_46680 (cohesin-loading factor complex subunit)
- RTF1 (Rtf1p)
- SMC6 (DNA repair protein)
- CD36_28780 (DNA 5'-adenosine monophosphate hydrolase)
- CD36_82950 (metalloendopeptidase)
- CD36_27960 (DNA-directed RNA polymerase III subunit)

Genes annotated directly: contributes to, IEA (5):
- YCS4 (condensin subunit)
- BRN1 (condensin subunit)
- SMC4 (condensin subunit)
- SMC2 (condensin subunit)
- MCM6 (MCM DNA helicase complex subunit)

Further genes annotated to more specific terms (3):
- PIF1 (DNA helicase)
- SBP1 (Sbp1p)
- TEN1 (Ten1p)

Identifier: GO:0003697
Synonyms: ssDNA binding
Parent terms: is a DNA binding
Child terms with annotated genes: sequence-specific single stranded DNA binding (2); DNA/DNA annealing activity (3)
